Transcription factor: LHX3 (LIM homeobox 3)
Species: Homo sapiens
Database: DoRothEA, low-confidence levels D and E
Confidence scale: A (highest, curated) to E (lowest, predicted from motifs or co-expression)

Confidence E, positive mode of regulation (574):
ABCB5, ABCC10, ACER2, ACSS1, ACTL9, ADAD1, ADAM2, ADAM30, ADCY6, ADGRE2, ADGRF5, ADGRG7, ADGRV1, AFP, AFTPH, AGXT2, AICDA, AKAP4, ALG13, ALG14, ALPI, AMY1B, ANGPTL6, ANKRD30A, ANO4,
AP2B1, APOA4, APOA5, APOBEC3G, APOOL, ARAP2, ARHGEF18, ARIH2, ARMC3, ARPP21, ASB3, ATF6B, ATF7IP2, ATOH1, ATOSA, ATP11C, ATP12A, ATP13A3, ATP6AP2, AWAT2, AZI2, B3GALT5, B3GLCT, BANF2, BARHL1,
BARHL2, BATF2, BCAS3, BCAS4, BFAR, BHLHE40, BOD1L2, BPIFA1, BPIFA3, BPIFB2, BPIFC, BRIP1, C16orf78, C1orf198, C1orf94, C2orf80, C3orf22, C8B, CA7, CABS1, CACNG2, CAPZA3, CASP10, CASR, CAT,
CBFA2T2, CBY2, CCDC116, CCDC185, CCER1, CD320, CDCA7, CEP135, CETN1, CFHR5, CGA, CHRNA4, CIBAR2, CILK1, CIMIP1, CIMIP4, CLEC17A, CLEC2A, CLEC2B, CLEC7A, CLIP1, CLPSL1, CNPY1, CNTN1, CNTN2,
CNTN4, CNTN5, CNTRL, COA1, COL14A1, COL26A1, COMMD6, CPN1, CREB5, CSN3, CSNK1A1, CST9L, CT62, CTXN3, CYLC1, CYLC2, CYLD, CYP11B2, DDI1, DDX6, DEDD, DEFA1B, DEFA6, DEFB112, DEFB114,
DEFB119, DEFB123, DEUP1, DHRS9, DIAPH3, DIP2C, DMRT1, DMRTB1, DMRTC2, DNAAF11, DNAJB8, DOCK10, DPP8, DPPA3, DSG3, DSTYK, DYTN, DZIP3, EDA, EFCAB6, EGR4, ELAC2, ELK4, EML4, EMSY,
ENTPD6, EPHA5, EVI2A, FABP2, FAH, FAM163A, FAM170B, FAM216B, FAM240A, FAM25A, FBXW10, FBXW10B, FCER1A, FCGRT, FCHO2, FITM2, FMR1NB, FOCAD, FOXL2, FOXP2, FRMD4A, FSCB, FSHB, FUT2, FYN,
GABRA1, GABRB3, GADL1, GALNT10, GARIN3, GARIN5B, GARIN6, GC, GEMIN2, GFI1, GFM1, GGTLC1, GH1, GH2, GHRHR, GJA8, GK2, GLI2, GNB4, GNB5, GNG13, GNRHR, GOLGA6L2, GOLGA8H, GOLGA8J,
GOLGA8M, GOLGA8N, GOLGA8O, GOLGA8R, GPM6B, GPR161, GRIA1, GRIK1, GRWD1, GSTA3, HAO1, HAPLN1, HBG1, HBG2, HBQ1, HDGFL1, HEATR6, HERC4, HMGCS2, HMSD, HOXA13, HOXC13, HOXD13, HRH2, HTR2B,
HTR3E, HTR5A, IFIT5, IFNE, IFT46, IGFL1, IKZF2, IL17RD, IL36A, INSM1, IPPK, IQCF1, IQCF3, IRAG1, IRX4, ISX, ITLN2, KANK1, KAT14, KCNH6, KDM3B, KIAA0319L, KIF11, KIF20B, KIF2B,
KIR2DS3, KIR2DS4, KLB, KLF5, KLK12, KMT2E, KPNA1, KRT23, KRT28, KRT32, KRT33A, KRT33B, KRT34, KRT35, KRT38, KRT74, KRT83, KRT85, KRTAP1-1, KRTAP1-3, KRTAP11-1, KRTAP3-1, KRTAP3-2, KRTAP3-3, KRTAP4-12,
KRTAP4-6, KRTAP4-7, KRTAP4-8, KRTAP4-9, KRTAP8-1, KRTAP9-3, KRTAP9-4, LCE1A, LCE1D, LCE1F, LCE2A, LCE2D, LCE6A, LGALS8, LIPF, LMAN2L, LMOD3, LRRC26, LRTM2, LRTM3, LURAP1L, LVRN, LYG2, LYPD4, LYZL2,
MAP4, MARCHF11, MARCHF4, MARCHF9, MBL2, MBNL1, MBTD1, MED15, MEIOB, MEMO1, METAP1D, MGAT4C, MIOX, MIR1915HG, MKRN1, MLC1, MORC4, MPV17L, MRGPRX3, MROH2A, MRPL22, MRPS16, MRPS35, MSI2, MTFP1,
MTG1, MTHFR, MXD1, MYH4, MYO1H, MYOD1, NABP1, NANS, NEBL, NEK9, NIPAL1, NKTR, NKX2-2, NONO, NR0B1, NSD1, NTF4, NUDT17, NUPR2, NXPH1, ODF1, OGDH, OR10X1, OR13A1, OR2AT4,
OR2T8, OR4K14, OR4P4, OR5D13, OR6K6, OR7C2, OR8U1, OSBPL1A, OSBPL2, OTOS, OTX2, PAK6, PALMD, PARPBP, PATJ, PAX2, PCDHA9, PCNX1, PCOTH, PDCL2, PDHA2, PFDN4, PGAP1, PGK2, PGLYRP4,
PHF20L1, PICALM, PIEZO2, PKIB, PLCZ1, PLPPR5, PMCH, POSTN, PPARG, PPIG, PPM1L, PPP1R12A, PPP1R2C, PPP2CB, PPP2R3A, PPP3R2, PRDX1, PRELID3A, PRKG1, PRL, PRR9, PTH, PTH1R, PTH2R, PTX4,
PYDC1, QPRT, RAB30, RABEP2, RANBP9, RBBP8NL, RBBP9, RBM17, RBMY1F, RCAN1, RFPL4A, RFTN1, RGS7, RIMS1, RIPK2, RIT2, RNF10, RNF149, RNF183, ROBO1, RPL10L, RPP25, RPTN, RRP36, RUBCN,
RYR1, RYR2, SAA4, SBK2, SCAP, SCN1A, SCN2A, SCRT2, SEMA3D, SEMA6A, SEMG1, SEMG2, SENP1, SERPINA11, SERPINA4, SERPINA6, SERPINA7, SERPINA9, SERPINB11, SERPINB12, SERPINB3, SGF29, SH2D4B, SIGLEC10, SIN3A,
SIRAL1, SIX6, SLC10A2, SLC12A6, SLC17A6, SLC22A6, SLC25A31, SLC25A32, SLC32A1, SLC36A2, SLC39A1, SLC52A1, SLCO1A2, SLCO1B1, SLCO1B3, SLCO6A1, SLF2, SMARCAD1, SMCP, SMR3B, SOHLH1, SOSTDC1, SPACA1, SPACA4, SPACA7,
SPANXN3, SPATA16, SPATA3, SPATA31D1, SPCS2, SPEM1, SPEM2, SPINK4, SPIRE1, SPMAP2, SPMIP9, SPPL2C, SPRR2B, SPRR2D, SPZ1, SRXN1, STAP1, STARD3NL, STATH, SULT1A1, SYTL4, SYTL5, TAFA1, TAOK3, TASOR,
TBATA, TBC1D21, TBC1D2B, TBC1D5, TBCK, TBR1, TEF, TEX47, TEX55, TFDP2, TFF2, TG, THOC5, TIMD4, TIPE3, TK2, TMC1, TMCO5A, TMEM132D, TMEM163, TMEM181, TMEM221, TMEM236, TMEM26, TMEM270,
TMIGD1, TOMM7, TPBG, TPD52, TPD52L3, TPX2, TRIM15, TRIM22, TRIP4, TRMU, TSHB, TSLIG3A, TSPAN19, TXNDC9, UBAP1, UBQLN3, UGT1A7, UGT2A3, UGT2B10, UGT3A1, UNC93A, UNCX, USP53, VARS2, VEZT,
VIM, VSIG1, VWA3B, WAPL, WDHD1, XKR3, XPOT, YAP1, ZC4H2, ZFR, ZIC3, ZIC5, ZMIZ2, ZMYND8, ZNF181, ZNF232, ZNF516, ZNF541, ZNF622, ZNF680, ZNF687, ZNRF4, ZPBP, ZPBP2
